PMC6587703 F2
Homo sapiens, Enrichr library PFOCR Pathways 2023

Study: PMC6587703
Set type: genes read from a pathway figure of a published paper
Resource: https://pfocr.wikipathways.org/

Genes (11):
- PTEN (phosphatase and tensin homolog)
- MET (MET proto-oncogene, receptor tyrosine kinase)
- CDC42 (cell division cycle 42)
- TGFA (transforming growth factor alpha)
- RICTOR (RPTOR independent companion of MTOR complex 2)
- VHL (von Hippel-Lindau tumor suppressor)
- CTLA4 (cytotoxic T-lymphocyte associated protein 4)
- CD28 (CD28 molecule)
- GAL (galanin and GMAP prepropeptide)
- GRB2 (growth factor receptor bound protein 2)
- GAB1 (GRB2 associated binding protein 1)
